Factor: KDM1A (lysine demethylase 1A)
Organism: Homo sapiens
Source: GTRD 20.06 (part 5 of 9)
Method: at least one ChIP-seq meta-cluster of the factor in the promoter, -1000 to +100 bp from the transcription start site

Bound genes, continued:
ENSG00000276706, ENSG00000225857, ARHGDIG, LOC100419932, SLC44A1, PCDH9, MED4, LINC02029, LINC02219, CSTF2T, PLSCR2, ENSG00000228643, LRRC51, OSCAR, MIB2, ENSG00000259464, PLA2G7, ME2, UBXN1, ENSG00000279363, TDRG1, MIR4646, TRPV4, GAR1, TDRKH,
MYO18B, PSMB4, HSPE1P1, ZNF470-DT, LOC100505985, TAOK2, ENTREP3, ZNF446, MED12L, USP17L18, CCDC9B, SCART1, SUB1, AP003715.1, DOCK10, PRR3, RNU6-194P, PSME2, ENSG00000226007, ENSG00000227205, TYRO3, LOC101927495, RPS10P6, AC011451.1, ENSG00000251334,
RNA5SP382, OBI1, ENSG00000274584, EML4-AS1, PTPRH, ST8SIA6-AS1, CASC18, ETV2, ENSG00000279641, SERPINH1, FOXN4, CDIP1, ELP3, SH3BP2, NLN, PRR12, AC006441.1, NEK3, RAF1, ENSG00000256407, AC073896.4, AC027307.3, AMIGO1, ADH1B, DIP2A,
ENSG00000263884, REC8, LINC02725, LFNG, DHFR2, ATP5ME, ZNF781, KCND2, VAC14-AS1, CAT, RD3, RSF1, ONECUT3, ALDH16A1, ENSG00000277511, AC018953.1, AC092687.3, ENSG00000255198, ENSG00000213160, RPUSD3, GOPC, MIPEPP3, GAP43, ZFHX4-AS1, SERPINB8,
HSF4, ZNF575, GPT2, HOXB5, UBXN11, BAHD1, ROBO1, TLCD1, APEX1, WASH2P, ACTN2, ENSG00000251298, LOC124904072, TUFM, TRMO, GSX1, RNA5SP138, OR5G5P, AC074138.1, IFRD2, SOX15, COX6CP7, CFAP58-DT, ERAP2, LINC01411,
DCST2, GALM, RNA5SP96, PDCL3, ENSG00000228737, AC121761.2, CXCL2, FLOT2, ROSSALIND, LARP4B, ENSG00000279988, SAXO6, SNORA73A, EFHB, SLC16A1, RBMS3-AS3, SLC31A2, ENSG00000266501, SFMBT2, AC008871.1, KLHL20, NPTX1, TCTN3, ENSG00000230813, RNA5SP198,
LIN37, ENSG00000279901, TMEM165, ENSG00000253808, RN7SL392P, CCDC90B, ENSG00000263627, SCARNA16, FOXRED1, LOC105378305, AL356652.1, STMND1, AL358472.3, FBXL15, ENSG00000255139, TMEM178B, EIF1B, ENSG00000247324, NHERF1, IRF3, AC012456.2, ENSG00000277830, FAM47E, AL353593.1, BRD4,
NAMPT, CARD16, DGLUCY, UBE2G1, ENKD1, RNU1-21P, DCTD, PRXL2A, ZMYM4, NUMBL, LINC01987, SS18, STK26, TSPAN1, MICOS13, AC091167.5, MVD, SYS1, LINC02703, ZNF652-AS1, CDIPTOSP, PRR36, RNU6-800P, MTMR14, MIR638,
PDZD7, AL358613.2, LRRC46, BCR, RNU6-883P, KRT23, OIP5, DEPTOR, SEC31B, LINC01477, LINC01091, CCDC66, ENSG00000256379, ENSG00000228432, UBXN2A, ALKBH2, SAXO3, MOGAT1, GPCPD1, TM4SF19-AS1, TK2, SSX2IP, ALG10B, RN7SL592P, ETNK1,
BCL2L13, SNORD55, NIPSNAP3B, EPHA5, RNASE4, ENSG00000282907, AL160286.3, ENSG00000269118, LCN2, ID1, SLC16A7, SYT8, MRPL47, LOC124904686, DUSP6, AAGAB, AC145207.1, CCHCR1, SNAI2, KLHDC9, GRPEL2, ENSG00000230438, MIR1253, HDGFL3, SLC25A24,
SLC37A1, RPS7, HISLA, ANXA4, NEK6, FAT4, ARL14EP, PPP5D1P, LGR5, PRPF18, AKAP2, RSRC1, PM20D2, JAK1, LGI4, CIB4, INSM2, MMP16, ENSG00000269680, MRPL44, RAB27B, VCF1, EGFL7, ARFGEF3, ENSG00000262097,
ANKRD36C, LINC02418, ANXA1, FAM91A1, PNPLA2, MLLT3, THUMPD2, SACK1H, ENSG00000198788, SYAP1, ENSG00000265428, CCDC162P, UBE2Q2, KHDC4, FANK1, ING2, RALGAPA2, SOCS6, GALNT6, SMC1A, PRCC, ENSG00000225690, ENSG00000280193, MYCL, GHRL,
HCFC2, PRPF8, AFG1L, ENSG00000279939, MIR153-1, ZFP69, HOGA1, ENSG00000230182, GEMIN4, HDAC9, AC009126.1, BRD3OS, SHISA5, RIPK1, KLHL8, ENSG00000214439, LINC02749, TRMT5, CCDC110, AC022537.1, MIR4475, NIFK-AS1, PAAF1, ILF2, MIR6815,
PARD6A, PRTFDC1, UPF2, PSMC4, AC068308.1, LINC01446, GBA2, CCDC74A, ZNF891, BACE2, MAP4K2, GOLM1, PLEKHH2, CPOX, AAMP, ENSG00000260657, GNA15-DT, TRIT1, CCL26, GYG2P2, AC015871.4, AL022313.2, BCL7C, SPOP, ENSG00000259340,
MEIS1, ELP2, KIRREL3, SERPINI1, GALNT13, NRM, ICOS, THAP5, LOC102723536, PTEN, TMF1, SNAP25-AS1, COX7A2, AC231533.1, RN7SL605P, ENSG00000279086, MIR3170, ZC3H8, FAM193A, RTTN, ABCA3, INTS15, ELAC1, ENSG00000263369, ENSG00000231441,
ZNRD2, ZCCHC14, AC027682.4, ENSG00000214347, VTA1, C1QTNF6, RSL24D1, NOC3L, SGMS2, AC063962.1, SLC27A2, TRAV26-1, AKT3, RN7SL473P, DNASE2, TMEM217, APH1A, DRC5, AC006299.1, MIR3125, COL4A1, ENSG00000259316, NFE2L3, KLHL5, POU4F3,
LAPTM4B, SLC7A6OS, FAR2P2, ENSG00000270866, PRCP, SNORD12C, FOXP1, U73169.1, LINC01163, SGMS1, TMEM52, KDM1A, AP003306.1, ENSG00000282100, PITPNM2-AS1, TRMT2A, ZNF518A, OAS2, BSPRY, WSPAR, ENSG00000268107, NSMCE1-DT, ENSG00000224366, ZNF808, ENSG00000260234,
STX18P1, USE1, NOTCH2P1, ENSG00000251304, YIF1A, BUD13, RNU6-370P, ENSG00000225979, DGAT2, OSBPL10-AS1, ENSG00000251623, GLB1L2, LAMA2, CRBN, MKS1, NSRP1, AC013472.2, LINC03102, AC009127.1, PRR22, NUGGC, MYO1F, FAM78A, Z93930.2, IGHJ1,
LHFPL1, MRPS11, TRIAP1, LOC101929457, SLC16A13, FOXR1, ENSG00000204860, RPPH1, NPBWR2, ENSG00000279063, HSD11B2, ENSG00000226608, AC020978.3, ENSG00000228917, TBC1D17, RNA5SP352, FCGRT, PCDHAC2, TTR, ENSG00000132204, KLHL36, CIRBP, ENSG00000258384, ZNF615, C1orf94,
EWSAT1, ENSG00000236146, AC091493.1, IDH2, ZACN, ENSG00000214286, ARHGEF19-AS1, KLHL27, SMIM15, ENSG00000266771, WDR5, MARK1, FAM86GP, ENSG00000229204, ZNF566-AS1, POLG-DT, SUCLG2-DT, ZNF461, CFAP92, RNU6-646P, MGLL, CEBPZOS, ENSG00000229358, CEP78, AC011455.1,
LINC02404, RN7SKP130, AP4B1-AS1, AC005546.1, SLC22A15, BACH2, ZFP3, DRG2, TMEM8B, ENSG00000262304, STOML1, ZRANB2, SPICP5, SLC16A5, KLHL42, RN7SL36P, ENSG00000263505, ADCY8, CD24, RSRC2, ITFG2-AS1, AGPAT4-IT1, CSNK1D, POLR2M, LOC107984807,
SH3RF3, SEMA4D, ANKRD17, LIX1L, CHEK1, AGT, LENG9, ARHGEF4, ENSG00000261420, BMP8B, AC005609.4, ENSG00000216775, SBNO1, AC005224.1, POLR3C, AL732323.1, TRA2B, AC106052.1, BOLA3, RPS23, YWHAB, MIR548AA2, SIGLEC6, GRWD1, ENSG00000277142,
ACTR3B, SOS1, RNU6-79P, ZNF790, IGFL3, ZIM2-AS1, OSBPL10, DICER1-AS1, RPS27L, CLMB, SNX2, ANXA5, PSAT1, ZNF724, MCRS1, RPL27P3, SGK1, ABHD13, B4GALT4, CAPN7, NAB2, TBC1D8B, ENSG00000251675, AL161669.3, ASXL1,
MARCKSL1, TOPORS, PDE7A, ASPH, AP001160.2, ENSG00000247872, POLR1G, LINC00863, LAMB4, ENSG00000232553, PLCD3, IRF2BP1, RN7SL285P, ENSG00000260971, CLINT1, CD300LF, RHOT2, CARMIL3, GCAT, SELENOO, IL18R1, EDIL3, B3GNT6, ENSG00000220583, NEDD8-MDP1,
HASPIN, MIR550A2, CA2, WARS2-AS1, LGR4, SEMA6C, CCDC157, ENSG00000254061, PPP3CB-AS1, GABRQ, CHTF18, LINC02777, RASL11B, CLDN12, LINGO1-AS1, SYNCRIPP1, DEPDC1-AS1, AL049796.1, CLIC5, ENSG00000253390, NLRP2, SEC23A-AS1, CLASP2, LOC613206, PRELID3B,
DGKD, ST20-MTHFS, SNRPD2, RN7SKP279, ENSG00000233108, FENDRR, UBB, CRELD1, WDR5B, HECTD2, DYNC2I1, TOP2B, TMEM268, FERMT3, LINC02217, TM4SF1, IGLV3-32, ZDHHC18, SAMD8, UBL3, AC037459.2, MRPL53, CCT4, HACD2, TLE4,
LRAT, LOC124900325, HINT2, UQCRB, RPL32P20, BMP2K, BTD, LETM2, MSLNL, RNA5SP433, CFL1P1, ENSG00000259341, MIR5195, ENSG00000254456, GTF2H4, LY6G6F, HCG25, SFRP5, IGLV2-14, ZNF146, ENSG00000226945, PRMT2IP, AC108868.2, CAPSL-DT, NPM1P39,
SMIM19, ENSG00000259747, ACOT13, AL137804.1, MIOX, HYAL2, NDUFA5, AC008738.2, TMEM51-AS1, AC008945.1, RPS3AP9, ENSG00000233213, NKAIN1, ENSG00000261002, RPS18, ZNF671, F7, EPHA6, TMEM274P, ZNF10, AC019197.1, PNPLA1, ENSG00000185834, AL133304.1, TTLL5,
AC092953.2, ENSG00000265179, NUBP2, ENSG00000262831, LYRM2, LINC01044, WDR53, LOC105374171, ENSG00000272455, MED13, MTNAP1, ST3GAL4, POM121L2, IGHMBP2, MAPK9, STRBP, CNNM2, H2AC15, MESP2, DPF1, STK11IP, ENSG00000279520, ZNF816, ENSG00000257135, OXTR,
LZTS3, APOC1, FIG4, SLC8B1, RNF17, ENSG00000173366, PRPF40A, ZNF138, AC003988.1, BBOX1, THAP1, PART1, MLLT1, ENSG00000259100, ENSG00000229715, TTC7B, UBR2, NFKBIL1, SPHK2, ENSG00000279841, MIR3926-2, CNTLN, STAB1, CFAP298, MAPK8IP3-AS1,
ENSG00000269547, ZNF362, MT-TP, COG4, ENSG00000271332, CATSPER4, LOC124904634, RNU6-841P, EFEMP2, SBDSP1, AP003354.2, ZFP82, ENSG00000236944, FLJ20712, NUDT21, XRCC2, RNU6-1317P, ACSL1, SPRY1, ENSG00000266943, SYCP2, GRB2, DSE, IST1, DYNLT2,
ARPC5L, YJU2B, YARS1, PEF1, RRP9, ALS2CL, OIT3, GOLM2, ENSG00000278876, ENSG00000242507, TRPM7, SPAG5, PCBP4, ANKRD27, AC073569.3, MOB1B, CCAR2, TRAPPC8, ENSG00000274606, SMARCC2, ENSG00000275834, AC004637.1, RNU6-1102P, KDM4B, GCNT1P3,
ENSG00000235081, SLC26A11, ANXA7, SLC2A6, RPL6P25, MXD3, SNORD61, AC133919.1, ENSG00000275054, SACS, AC012414.5, LOC105369728, ENSG00000243243, GADL1, KIT, GATA2, KCNS1, RETREG2, ZIC1, HPS1, SBF1, RNA5SP89, ENSG00000185168, CENPF, ZC3H11A,
CASP7, NEDD1, DTD2, ENSG00000269749, INIP, ENSG00000205488, ENSG00000231668, HLF, NUS1, CLCA3P, ENSG00000203804, MYBPC2, PROX1, RABIF, CROCCP2, AC016700.3, KLHL17, ZBTB44, AL662884.1, ENSG00000260608, RCN1, ENSG00000237609, VDAC2, MT-TI, ZNF33B,
AC003101.2, AC112721.2, KHNYN, ENSG00000231196, SERINC1, MEAK7, TIALD, ENSG00000279002, ENSG00000259372, BNIP3L, CYP46A1, SLC4A1, HERC1, CIZ1, ENSG00000267618, ZBTB34, EDN2, ENSG00000259346, IFT122, RPL6P31, ENSG00000259066, OVOL1-AS1, KLRG1, AL645608.2, ENSG00000203441,
NDUFV2-AS1, AL161938.1, POLE3, KLHDC2, ENSG00000273637, MAN1A2, TRIM51, MGP, HERPUD2-AS1, ENSG00000283304, ACP1, EVC, NRXN2, GRM4, ENSG00000267858, ANAPC11, AC015845.2, LOC105372253, ENSG00000236677, PMS2CL, ENSG00000257155, CENPB, DORIP1, RN7SL497P, ZNF507,
ENSG00000280916, LEO1, KCNJ14, SLC6A8, AC011891.2, SMIM30, ZNF124, TPPP, MACROH2A2, MIR3160-1, HSPA9, IQCC, MIR4529, CR1L, RN7SL127P, CCR7, FABP5, VOPP1, AF240627.1, IGFBP2, ZW10, SKA1, USP33, IGLV2-18, LINC01679,
UFD1, TOMM7, ENSG00000229814, PCLO, EFHC2, DYTN, TBC1D9, EIF5B, PHKA2, GLB1L, AL356017.1, LOC100288208, BROX, ME1, ZFAND3, PLA2G4E, CLK2, SMIM35, TSLIG1, SMIM12, HKDC1, HAND2, KIF13A, ENSG00000279048, ENSG00000283483,
TEFM, SEMA4B, RPE, RPL21P109, ENSG00000282988, YPEL2, SEPTIN10, TYMS, ENSG00000257681, MT-ATP8, CD46, ENSG00000279613, RBMS2, SNORA27, ENSG00000274006, ENSG00000267376, BRCA1, ITFG1, SMAD1, VMP1, AC010205.1, SIRAL2, NRDE2, ENSG00000218018, RNU6-919P,
NDUFV1, FBL, AL034397.2, ZBED4, AC112176.1, LAMP1, ACVR2B-AS1, VRTN, ENSG00000247735, LOC100419762, MRPS23, ENSG00000234360, IFT52, SULT1B1, LINC02396, ENSG00000272916, PRKCD, SNX31, ENSG00000232788, LEMD1-AS1, DCP1B, LST1, ENSG00000178734, TNFRSF18, CCDC183,
RNY4P10, AC131211.1, ALDH5A1, MTND2P7, ARFGAP2, TRBV24OR9-2, HLA-E, KIAA1143, LOC100418723, ENSG00000279180, PAFAH2, SAYSD1, UBXN2B, CUL1, ENSG00000234775, KCTD20, ENSG00000263212, ATG13, PSD, ENSG00000256725, CRY1, AC004875.1, LOC124904669, SRSF12, LRP3,
ENSG00000141979, STT3B, DSG2, DNAJB13, GRM7-AS3, ASIC1, KDM2B, SETD5, FOXH1, AC002101.1, AC011396.1, ENSG00000235108, JAKMIP1-DT, POLR3GL, DDX17, AL357375.1, MIR7973-1, AL138966.2, BANP, AGPAT4, ST3GAL2, S100A11, ENSG00000276304, CTC1, CACNA2D4,
TGOLN2, CDCA4P1, ENSG00000139323, ENSG00000272205, FGF7, ENSG00000268149, HAPLN4, RPL18AP10, ERMAP, HPF1, MIR4684, DEFB124, SETD1B, ANAPC13, ZNF487, CWC22, LOC100288637, TNKS2, AHCYL1, NAPRT, DCAF13, LSM14A, CA5BP1, AC012170.3, BTF3,
EPC2, MIR210, ENSG00000266913, CCL16, B4GALNT3, RGL4, KIAA1217, ENSG00000230310, RPS6, LIN54, MKX, IGLV1-51, SWSAP1, LOC124909376, HSPH1, LINC01923, RXFP1, SHISA3, SLC25A22, ZNF543, NOS2P4, TM9SF2, ENSG00000223782, NENFP3, UBA6-DT,
C10orf88, ENSG00000216316, PPP1R11, SENP7, IL1A, AC090181.2, AC092143.2, MTHFD2L, BPESC1, AC100791.3, POLR1HASP, WDCP, PPP4R1, ENSG00000241102, NSUN4, LINC02872, TRAPPC10, ENSG00000269110, PPP1R36, ENSG00000215177, CRIM1, ENSG00000271560, ATP5PO, NANOG, TMEM109,
NR1H3, PHYKPL, AC107463.1, COPZ2, ATG4B, ZNRF4, ZNF285, SNORD25, GK, TAS2R62P, SZRD1, DYNLT4, TMC8, NKAPD1, TMEM184B, B3GAT2, LINC01010, CISH, SPCS3, SNORA63, PCSK9, CLDN16, SLC2A4RG, UMPS, HOXC12,
PQBP1, CCDC181, PCCA, ENSG00000241690, MIR3139, CDV3, AJAP1, NDUFB1, C8orf74, ENSG00000240271, LOC124900341, RNU4-1, DPH7, RNVU1-2A, AL049780.2, EHF, CFAP157, ENSG00000248092, ENSG00000255315, PHF14, ENSG00000277119, AL451137.2, TRUB1, ENSG00000225506, ENSG00000256237,
TMEM167A, ATP6AP2, ENSG00000261442, RNU6-797P, CRABP2, PIGT, AC243585.1, CTNND2, RNA5SP351, ENSG00000228799, LYN, KLRK1-AS1, ELOA-AS1, ENSG00000249519, CCNA1, CD300A, ASS1P7, AKIRIN1, AC008115.1, MIR301A, RN7SL623P, AC011472.3, ADGRA2, ABCB7, PPIEL,
CADM4, SNX22, POC1A, FAM218A, ENSG00000277782, NR5A1, RHBDL3, ENSG00000262302, ST7L, ENSG00000270852, RNU6-1004P, FBXO11, GPRC5B, EXOC3L2, RASAL2-AS1, NUAK2, SLC17A6, TMEM231, ENSG00000203761, ENSG00000279428, BBS4, ENSG00000224080, IGKC, SECTM1, CPSF4,
CCNK, MUL1, PNRC1-DT, ENSG00000279593, AL603832.1, GPR108, SMG1P3, SNORA11B, DRG1, ACSBG2, ENSG00000267203, TRIQK, NAA35, ENSG00000258924, ENSG00000280362, CDT1, RNU6-992P, RYR1, REPIN1, TMEM218, AC026355.3, ENSG00000225510, NIT2, ENSG00000253480, MIR760,
NOL3, CSE1L-DT, NAA50P2, ENSG00000233891, POLD2, AC003102.1, WWP1-AS1, LINC01849, CGAS, ANO4, ENSG00000167774, MIR100HG, RNU6-170P, ENSG00000271443, PITPNA-AS1, SNX14, ESPN, PINLYP, RPS3AP24, POGZ, WDR91, AC092059.1, ENSG00000249540, IGFBP1, CCDC126,
NCAM1-AS2, NDUFB8P1, PMAIP1, YTHDC2, KRT17, STAP2, AC009950.1, ZNF579, LOC102724135, KMT2E, CBR1, ENSG00000237980, CDH23-AS1, LAS1L, DNAJC12, AC007991.3, AC008875.1, AC243960.3, ENSG00000279881, ACACA, RAB31, ZNF70, DYNC1I2, ENSA, SPA17,
ENSG00000279673, B3GALNT1, ELOCP22, AL512444.1, PPFIA2-AS2, LINC00971, ENSG00000224669, MCM5, GNAS, PDHA1, PDZD8, FZD2, KANSL3, DYNLRB1, ENSG00000226942, GTF3C2-AS2, AQP10, AOPEP, NEGR1, ENSG00000254843, KCNMB3, SIK3, CATIP, NOPCHAP1, PJA2,
FBH1, COX6C, GABPB2, ENSG00000250277, USP3, GTPBP3, NPSR1-AS1, PIN1, SYNE4, NUSAP1, SMTN, CLEC4G, ATG14, SNORD84, BNIP3P33, IRAG2, S100A12, SNX3, LINC00853, TICRR, SAP30BP-AS1, RUSC2, SRSF9, TMA7, TSEN54,
RHOG, NIPSNAP2, LOC100419712, ZNF622, LOC105376805, TMEM14B, GCAWKR, TNKS, MAN2A2, AL121885.1, ERICH6, HARBI1, THNSL1, ICAM3, SSUH2, ARL6IP4, IMP3, FEZF2, FMR1, ITPRID2, ASCL4, LINC00578, RN7SL813P, RPP30, ENSG00000241473,
TOB1, LINC01012, JCHAIN, DTNA, THY1, CORO2B, NBPF9, AC093281.1, NUDT8, LINC02909, TM7SF2, FAAH2, ENSG00000185031, MLNR, IFI30, ENSG00000229325, GLE1, AC090559.2, AC110058.1, RNU6-593P, MTCH2P3, ENSG00000279075, SCTR, AATF, ATP5MG,
RN7SL752P, BCAN-AS2, LINC01451, H2BC13, ARMC2, AZGP1P2, KLRF1, POU3F2, LINC01090, LACTB2, AP003419.3, WDR83OS, TARBP1, RBSN, AC007686.3, AL157871.6, INPP1, ENSG00000225333, NAXD, PPIG, RPL6P7, COX14, SNAPC3, RAB11FIP1, LINC02906,
ERAP1, ENY2, EOGT, SNIP1, LOC646012, KDM7A, TSPYL2, RNF32-DT, AP001046.1, DDX60, ENSG00000259358, AC016831.5, ENSG00000251038, TCFL5, ILF3, ENSG00000228274, AC010913.1, DENND2C, SIKE1, RAPH1, CRYGS, COX10-DT, SHE, GNS, PLAAT3,
LINC02498, GART, RAD51, SLC43A1, KMT2A, ZNF254, AC127496.4, ZNF22, SDR16C6P, AC092120.1, ENSG00000280890, MEF2D, AL645608.8, ENSG00000248394, RMND5A, NCS1, CSAG1, SLC25A51, LINC02633, BLOC1S5-TXNDC5, ZCCHC4, IGLV7-43, CYGB, ENSG00000234274, GYPC,
NAA25, RUMY2, FAM168A, DGCR2, ENSG00000283197, AC138932.5, OR1E3, MIR5188, PET100, IKZF1, ENSG00000276991, AC137932.3, CCDC102B, LONRF1, AP000777.2, EML1, LDHA, FYTTD1, VCP, MIR3609, CCL19, FLI1, AC093627.7, ENSG00000253086, ENSG00000218772,
KRTCAP2, NYAP1, ZNF557, LMF2, LINC01716, ENSG00000276067, POT1, GRK5, ENSG00000232554, SH2D5, FGL2, P2RX7, AP001189.5, DHRS12, ACBD4, RPH3AL-AS1, AC135178.4, ENSG00000254906, EPB41L4A-DT, MAMSTR, ENSG00000249406, DIAPH2, CCNYL1, GMNN, ADCY4,
ENSG00000260247, ENSG00000255641, ZMIZ1, OGFOD3, PCDH10-DT, SLC4A9, KRTAP9-6, TP53TG1, ENSG00000269352, ENSG00000260729, NFE2, LINC02716, PLAC9P1, COA4, AL928654.2, ADAMTS5, SEC62, PNO1, FP565171.1, KCTD9, ENSG00000249333, RPS19BP1, SLC52A3, COPB1, RN7SL126P,
DCTN5, ENSG00000235549, PSMC1, MIR6860, DEFB132, AC011471.2, LAT, KRTAP9-10P, PDGFB, SERPINA7, ENSG00000231245, RPF2, HOOK1, ENSG00000270865, GUSBP2, B3GALT4, PTPDC1, F2RL2, ENSG00000233292, KCTD14, TRMT6, ENSG00000279357, RTL5, RNU6-10P, AADACP1,
ENSG00000257896, ENSG00000114374, CSK, PEBP1, RPL31P30, HM13-AS1, UBXN8, ENSG00000283590, IGSF23, HDHD3, ENSG00000257221, NAIF1, TLNRD1, C19orf53, SEZ6L, RAB9A, SMURF1, EFCAB10, COX15, ENSG00000151067, EEF2, SLC11A1, TTLL4, ENSG00000204894, ZNF321P,
AC114956.3, TBC1D12, PSD2-AS1, ENSG00000272980, ENSG00000262818, MAT1A, ENSG00000273046, EPIC1, ENSG00000278778, LINC00632, JMJD4, B3GNT7, LOC391674, ENSG00000226745, GAB2, MIR523, SLC22A4, AC090517.2, LINC00543, ANKRD33BP1, RNASET2, PEG10, FILIP1L, NCEH1, CALCB,
CHKB-DT, LOC101929227, METRNL, IFRD1, ULBP1, SEC11C, ENSG00000267986, LOC100420347, PIN4, CENPL, FBXO8, AL136985.2, ENSG00000257252, FAM86B3P, MIR3621, XPA, LINC01812, PJVK, LOC100128993, TEX261, STAC, ATG2A, ENSG00000231018, EXD2, VPS37A,
DAPK1, IQGAP3, ARHGEF1, RETREG1-AS1, DBF4B, LINC02730, AGBL3, EBF4, KRT8P39, CTSL, DNAJB11, ZNF226, ETNK2, SVIL-AS1, FN1, ANKRD7, RNA5SP211, DLGAP3, TNNT2, MIR146B, ENSG00000204060, ASNSD1, SH3BP1, ENSG00000227706, ENSG00000279859,
RYR3, SUGT1P1, RBM38, ENSG00000241211, SH3BGRL3, RIPK4, DOCK4, KCTD15, MTND2P28, AC007601.2, ENSG00000268744, MROH7, CCDC6, PDP1, DIXDC1, CHIAP1, MEIS2, TNFRSF14, OTUB2, CTAGE11P, RHOF, DPP7, PRRG1, CFHR5, SEMA3A,
ENSG00000236643, COXFA4L2, SLC11A2, OR6S1, AP004609.1, RAVER2, YIPF4, PAQR5, CCDC106, SDAD1-AS1, MIR1208, LOC124900284, CEP162, AL135818.2, SIGLEC5, NBPF1, C3orf18, RNU6-806P, CNDP2, ENSG00000260493, PAX6, ZNF841, STC2, AL022315.1, GABRE,
TNFSF9, AMIGO2, LINC02783, TXN2, ITM2A, NDE1, GRB7, TMEM123, WIPI1, ENSG00000249996, SHOC2, IFNGR2, ZNF84, CDC37L1-DT, ENSG00000240122, RWDD3, ENSG00000212541, RNASEH1, SLC2A9-AS1, SPAG9, PPIB, RBAK-RBAKDN, ENSG00000280221, SIPA1L2, ADIPOR1,
CFAP144, NRBF2, LRRC59, PLEKHG4, MEN1, C11orf21, SOS2, RFWD3, AC015813.4, RASSF1-AS1, RNU6-673P, TOR1B, ZNF598, SHISA8, AC073896.3, AR, CCDC180, UBN2, TSSC2, ENSG00000272556, RTN4IP1, KRT8P15, ENSG00000272524, PPP3R1, TRIM67,
Z83851.2, ENSG00000240992, ELP4, STATH, ENSG00000259799, ZNF792, SLFNL1, NKX2-5, ZNF672, VPS8, GEMIN6, ZCCHC12, SLC38A2-AS1, REPS1, TTC14, NEUROD4, CFAP97D1, AIFM1, BEND3, PTCHD1, STAG3L3, ENSG00000269026, DMAP1, BRD7, ENSG00000242242,
TBC1D16, AC138123.1, VEGFB, ENSG00000241146, TMTC2, PRSS47P, CRACDL, ULK3, EIF2B2, SLC12A1, ARF1, MRPL20, KCNJ15, OBSCN, TIMP2, GSTM2, H4C11, GPRC5D-AS1, RNU2-4P, DUSP14, ENSG00000278962, SNHG5, GSDME, PSRC1, TMEM50B,
DDX39B, CLIP2, ENSG00000230570, ZHX3, AC110792.3, SMCO2, AP002360.3, SLC22A20P, AC019254.2, WAPL-DT, ENSG00000231534, PDK2, NUP50, CYB561D1, ZCCHC10P1, RIMS1, TSLIG3C, MICAL1, OTUB1, NUCB1-AS1, RNU4-47P, HSD17B7P2, ERCC5, MTARC2, LINGO1-AS2,
MRFAP1L2, RBM18, UXT-AS1, FGF14-IT1, EXTL3-AS1, ENSG00000227160, TENT4B, ENSG00000236957, FCHO2, ERCC6L, TFRC, BCL2L1-AS1, RNA5SP269, MIR4279, EIF2AK4, GPR199P, LOC101928053, TMEM187, IL23A, GLYATL1, ENSG00000252211, PRMT3, KLHDC8B, KBTBD4, AP001107.5,
ENSG00000232174, SNX11, ENSG00000217094, CD19, ATP5PD, GDAP2, ZNF248, BLZF1, MIR3613, ENSG00000268870, SHOX2, TBXA2R, ENSG00000186184, STON1-GTF2A1L, FNDC3B, ENSG00000280053, ENSG00000271119, ENSG00000242735, LRRC56, DBN1, LTAP1, LIN7B, SMIM18, MIGA2, BRCC3,
PCDHB9, ENSG00000261458, RAI14, MIR4437, EFNB2, RNVU1-3, ENSG00000279289, RNU6-1201P, ENSG00000271099, FAM222A-AS1, AHDC1, IGFALS, LINC03065, LINC01825, MIR3199-2, AC005779.2, CD226, C8A, GRHL3, LOC124900333, ARHGEF17-AS1, CENPW, GPS1, MYCBP, VTRNA1-1,
KIF21B, CIMIP4, RASSF4, ATP8B2, ENSG00000244300, CDH5, C6orf120, NEK10, PAK4, AC244035.2, CYBC1, ABCA11P, CLU, SKA2, LOC101927557, AC009120.5, PHKB, ICE1, AC005019.2, NELFB, ENSG00000224493, DNAJA2-DT, ENSG00000248727, ZMPSTE24, MIR7976,
ENSG00000224157, AL590133.1, RPS21-DT, KDM4C, TANC1, LINC02953, ENSG00000236021, SRA1, AGPAT1, LOC100289230, ZNF92, NLRP14, BRIX1, DHX9, PRKCQ, SMYD5, LOC101927143, TMEM151B, RN7SL519P, ENSG00000251396, RNU6-850P, MON2-AS1, RPL32P3, ENSG00000230021, DHDDS,
MPZ, AC092364.1, AC005899.5, GATAD2A, NASP, RPS12P10, ENSG00000235290, NONO, FAM219B, ENSG00000273885, ENSG00000179082, ENO3, MIGA1, RPSAP47, HIPK1-AS1, ENSG00000255838, KRT8P44, PDRG1, UBL4A, ESYT1, MYO1B-AS1, ZNF148, RNA5SP67, PKD1L3, ERAL1,
PCDHGB1, ENSG00000258636, CEP192, ZNF471, AC009137.1, MAP2, CPLX1, TMC6, TLL2, GAS2L1, EEA1, ENSG00000178130, MFSD2A, MED10, ZNF25-DT, CTF2P, ZNF620, MIR148A, AC245052.1, LINC02613, ACTR5, ENSG00000254762, LINC02693, INTS3, ETFA,
ENSG00000237876, RIC8A, SNORD100, SORD2P, PIH1D1, PHIP, OR2F1, AC100871.2, AC073655.1, CLCNKA, RSBN1, RPS10, EPRS1, ENSG00000242337, LINC02352, RNU1-1, PKHD1L1, PCOTH, TBC1D15, MYL12A, KRT80, IGHV7-56, NPPA-AS1, ZSCAN12, PLD3,
CHRM2, CHI3L2, CHRM1-AS1, TRAM2-AS1, KISS1, RAB14, ANKRD24, AL583722.3, RANBP2, RNU7-169P, SEZ6L2, RPL36, ENSG00000280000, FAM110D, TET3, ENSG00000215156, COTL1, SMIM14, CC2D1B, AC008278.1, ENSG00000267148, LOC124900217, ALG3, NDUFS4, ENSG00000261439,
STMN1, ECE2, PSMD2, TCEANC, LOC107984948, ENSG00000264920, POLB, RN7SL619P, ENSG00000242797, USF3, AC243960.1, NGLY1, AL357078.1, ENSG00000259641, AC090527.3, AL590068.1, CACNA1E, RSPH4A, SUSD6, DCXR-DT, AP002856.1, GPRC5C, RNU6-1238P, CD33, RPS23P9,
NDUFB4P10, ZNF516-AS1, ARHGAP42-AS1, GPATCH4, MICOS10-DT, ENSG00000272967, NME1, GMPPB, HNMT, INSYN1, ANKS6, AL162399.1, CD163, ENSG00000227832, DGKA, NTHL1, MIR4466, CMIP, JOSD1, ENSG00000228225, GRIK4, IGF2, ARHGAP11A, PAH, GNAQ,
TRPS1, ULBP2, DAGLB, AFDN, NDUFAF2, COG1, FKBP7, ENSG00000232352, ZSWIM3, FSAF1, KIAA1586, SRRM3, AC104695.4, ENSG00000215765, WDR81, PIMREG, IL15RA, MIR4648, MRNIP-DT, ENSG00000271888, TMEM214, NCKAP5L, GLCCI1, AL683813.1, SNORD3J,
RNU6-1013P, PIM2, ENSG00000225427, AL008729.2, CNGB3, TP53INP2, HYCC2, SLC26A10P, BMS1P4-AGAP5, RAB30-DT, LOC124900399, ENSG00000254621, ENSG00000235351, PLAAT1, POGK, MT-TA, SRRM5, PHF21A, CMYA5, TMEM80, SNORA25, LOC124900428, NAPSB, MIR548O2, SGTA,
AC112907.3, ZIC4, FBXL2, LOC124900558, CHPT1, LINC00839, IP6K1, CD244, EBF2, RNU6-1093P, WDR41, FUCA2, ENSG00000273106, NCK2, HOOK3, ATP6V0CP3, ZNF432, AC092652.2, CD47, OR52H2P, EHBP1L1, CHMP3, CGB7, SLC18B1, AC007349.4,
AC106789.1, CCDC50, CLIP1, ENSG00000226790, RNU1-46P, TPCN1, GCC2, BET1L, PDE4DIPP6, YKT6, UBTD1, SAC3D1, AC005736.2, AC010145.1, AC053513.2, TEDC2-AS1, PLSCR1, KRT18P35, GPR176, NEMF, UBLCP1, ZNF839, AC025262.1, TUT4, LINC-PINT,
PGGT1B, AC091819.2, SHANK1, MIR3928, RPS4XP19, ENSG00000280220, FAM171A1, SRRM2-AS1, LINC01524, COPRS, UMAD1, HAP1, ATP11C, ZFYVE9, WNT4, RESF1, CCDC112, MCEMP1, LMO2, CA5A, LINC00513, LOC317727, SOX13, ZNF493, CACNA2D1,
RNF144A, ENSG00000250666, PRDX6-AS1, EPN1, ENSG00000279602, SLC52A2, CEP85, ENSG00000250656, RNU6-977P, AL645608.1, SF3B4, GPR22, NAT14, ENSG00000252192, YEATS4, SERINC4, NIBAN3, SDHAF4, A1BG, MIR4424, ENSG00000214265, LOC124904411, DPH6, PLP2, ENSG00000262481,
ENSG00000256134, PCGF6, MTBP, ZIM2, MAST1, OTOGL, ENSG00000225511, USP38, AL513477.2, VTN, DYSF, CARNS1, GTF2F2P2, CLNS1A, LOC101926948, DENND10, AC092130.1, AL117378.2, PPP1R12B, RPL34P35, HRAS, PPP1R37, LINC01805, LINC01775, DUSP28,
COL24A1, ARMCX4, GNG12-AS1, HOXC9, AL358452.1, ANKRD12, LOC124903037, TRIM65, TMEM102, PLEKHM2, ENSG00000277563, TCOF1, MIR4252, KCNQ1, DCP2, MIR6768, RNU6-1216P, APOL4, KLHL28, ENSG00000278050, SLC38A2, NKAPP1, AC105275.1, SMAD2, AL591167.1,
SPNS1, SPRYD4, ENSG00000267642, LLGL1, DACH1, ENSG00000130703, UBE2R2-AS1, NWD1, CCDC120, RNU7-1, DISC1, POLR3G, AC113192.3, MIR6821, LINC02912, ENSG00000257433, ENSG00000277143, ENSG00000227482, STK10, ENSG00000253695, MIR762HG, L2HGDH, GSPT1, RAC2, ATP6V1B1-AS1,
CLUHP3, AC000403.1, CCT6P3, PIN1-DT, NPHP3-AS1, KDM4A, ENSG00000182565, LYSMD2, RBM20, SDHAP4, CBX2, BTBD17, STAB2, GADD45G, SFT2D2, DRC2, NIPSNAP3A, ENSG00000179420, IRX4, GPR63, CAND2, RN7SL600P, AC100872.2, MARCHF6-DT, CCDC150,
MIR569, FLVCR1-DT, DHODH, AL035420.2, EYA2, PEX5L-AS2, SRP72P2, PICART1, PCSK4, MIR3663, PAWR, NXPE3, KDM8, APRT, FZD6, FOS, ENSG00000212395, ARG1, POLR2J, PGPEP1L, RPL24, AL356310.1, TAF15, ZNF354A, SNPH,
NOC2LP1, TJP1, HDDC3, NAV1, AC018442.2, FUBP1, DHCR7-DT, POLRMT, PHOSPHO1, ENSG00000255585, ERP27, MSH5, ENSG00000232460, SRXN1, ABCA12, CARS2, MTMR1, CHRDL1, LOC100287243, TNFSF4, ZNF480, ZNF2, DUS4L, ENSG00000224277, BORCS8,
AC067930.1, CCDC107, ARHGAP9, RNU6-58P, WRNIP1, PARP14, FAABTP, ENSG00000279340, FITM2, RBM8A, AC073314.1, LOC124900240, MTND6P4, APBB2, AC006150.1, VAMP1, AD000671.3, AC009108.3, CILP2, GLUD1P3, ASIC4, IFNLR1, TRAV36DV7, SNX25, LINC02709,
ENSG00000260887, RNU5B-4P, MAP3K2, ENSG00000227737, TBC1D32, ATF7-NPFF, ENSG00000233730, MCOLN1, APC2, SLC4A4, C4BPA, BMPR1A, ZNF678, AC099541.1, LLGL2, DMAC2, HEMK1, XRCC6, PLA2G6, GNPAT, AC073957.2, ENSG00000248884, ZNF419, KRR1, MIR375,
ECPAS, H2BC8, KICS2, SNORA6, IFT74, RPS2P29, ENSG00000273596, ESRRA, CUEDC2, NSUN6, SPSB4, LINC02366, ENSG00000260404, FGFBP3-AS1, PLXNA2, GRK1, RN7SL698P, LOC105376588, AP001625.2, LOC105373888, CREBL2, HMBOX1, AL118508.2, SCNN1G, RPL7P51,
RAN, HP1BP3, AC092687.1, AC090922.1, ENSG00000232105, DDX31, PCDHGA1, MCRIP1, CALML5, USP2, EEPD1, ENSG00000250214, PAX8, KDM6B, RPL9P28, GP2, ASB15-AS1, LNC-RHL1, RNU6-910P, AC007036.2, TMEM208, AL136181.1, AC138393.3, HCG11, ENSG00000251508,
ACTR2, PIAS3, NLRC3, LRRC45, RPS10-NUDT3, USP35, RDH10, SNORD65, SNHG11, ST6GALNAC5, NCSTN, LSM2P1, CFAP70, CDH15, ENSG00000178882, AL592494.2, SKIC2, ZNF704, ZNF74, LRP2, MTARC1, AL391834.2, ENSG00000237553, CASTOR3P, RDH12,
HDAC3, AC024610.2, AL121906.2, RNU6-789P, RN7SL332P, ENSG00000260338, MIR5011, CCNB1, SERPINB1, LOC100652758, STIL, ISLR2-AS1, ENSG00000200379, ZNF790-AS1, CNBD2, INTS14, AC009432.1, ENSG00000237775, DNAI1, RPS27, ENSG00000262352, TNFSF11, IARS2, SLC25A26, USP46,
ZFP41, RFX1, NSDHL, SRM, MBLAC1, MT-TS2, MB21D2, SGIP1, LRRK2, E4F1, MIR3147HG, DMTN, FOXA1, ENSG00000271380, RNVU1-14, AC004832.4, LOC124900372, CLCN7, CCT2, ENSG00000269476, SCHLAP1, ENSG00000230185, CDK5RAP3, MIR4797, AC002550.1,
NUP54, ENSG00000273331, AL031587.2, KRTAP22-2, DANCR, COL25A1-DT, IRAK1, LINC02722, RNU1-8P, GSDMC, INHBA, PPIL4, LOC729732, SMIM3, ENSG00000260526, POR, MIR505, MRPL10, KITLG, AC128687.2, SLC26A1, POLR2G, KCNIP4, GLO1, ENSG00000238058,
NTF3, HSPBAP1P1, RN7SL693P, PTGS1, MBTPS2, GPR35, CNBP, KLRK1, ATOH8, AC023347.1, CIAPIN1, CTSK, LINC02259, ENSG00000226968, NXT2, AC099518.6, SRC, RAB33B-AS1, MT-TY, NDUFA9, FGFBP3, AL022328.3, CACNB4, ENSG00000264589, CHMP1AP1,
FOXD3-AS1, ENSG00000279353, DEPDC1B, EIF3M, DSTN, LINC02458, AP001893.3, NEK5, GLIPR1L1, OR56A4, MED30, UFL1, BAHCC1, TOMM20L, CNGA1, RNU6-64P, COL18A1-AS2, MIR3185, ENSG00000253047, NECAB2, RN7SKP125, EME1, LINC02218, DLEU2, ZC3H11D,
LOC124900238, FNBP1L, AP000290.1, MIR4479, SNORA61, SNORD38B, LOC101927253, TPTE2-AS1, SCUBE2, MTFR1, SLC35B3, AC013356.2, ACVR1C, ERG, CD38, AFG2B, GTF2F2, NAALADL1, ZNF225-AS1, EEFSEC, ENSG00000254552, H3C11, AF131215.2, PIGG, ARL2-SNX15,
AL158211.2, SNRNP48, ENSG00000260905, LOC124900311, SNORA55, PSMD8, ADAM11, RFC3, RAB34, AC087439.1, TCF15, AL592114.3, AC105914.2, RBFOX2, ERI2, AL645941.1, LAMA4, NDST4, ENSG00000259784, GABRA6-AS1, ENSG00000255161, RASA4B, PSPC1, PSG5, IL21R,
BBLN, IL27RA, TM2D1, SLC37A4, RPL13A, DNHD1, ENSG00000136315, SNORA80D, ENSG00000224858, ZNF845, HBE1, OSGIN2, SNORA22, PRDX3, SMG1P1, HFE, RABL2B, TOPBP1, RNA5S17, ENSG00000261606, NTRK1, ENSG00000250644, AF001548.2, ENSG00000236542, MTTP,
ENSG00000247844, PLPP6, IFT70B, COLGALT1, DUSP3, ZC2HC1C, ENSG00000255051, MBD4, NDUFAF3, LOC101928565, FCER1A, GRAP2, ZFP42, AC083880.1, LOC124903398, YTHDF1, POLR2C, DPH5-DT, ENSG00000279229, AXL, MIPEP, MOCS2-DT, XRN1, ENSG00000235371, AP001442.1,
EIF3J, SMARCA1, FMN2, PRDM6, SAP30-DT, ENSG00000279138, NEURL4, RN7SKP276, RBM3, TIMM13, EHD1, MFSD2B, B4GALT3, TMEM53, DDX24, TLCD4-RWDD3, HSD17B14, GPX8, LAMTOR5-AS1, GEM, SLITRK5, FSCN1, PYCR1, NBPF14, MAP3K11
